# synaptic vesicle exocytosis

Organism: Macaca mulatta
Source: Gene Ontology annotations
Aspect: biological process
Evidence codes: IBA biological aspect of ancestor; IEA electronic annotation; ISS sequence or structural similarity

Fusion of intracellular membrane-bounded vesicles with the pre-synaptic membrane of the neuronal cell resulting in release of neurotransmitter into the synaptic cleft.

Genes annotated directly (6):
- CPLX1 (complexin 1): involved in, IBA; IEA
- CPLX3 (complexin 3): involved in, IBA; IEA
- CPLX4 (complexin 4): involved in, IBA
- RAB3A (RAB3A, member RAS oncogene family): involved in, IBA
- SNAPIN (SNAP associated protein): involved in, IEA; IBA
- VAMP2 (vesicle associated membrane protein 2): involved in, ISS

Genes annotated directly: involved in, IEA (7):
SNCA, CADPS, SNAP25, STX1B, CADPS2, PPFIA3, STX1A

Further genes annotated to more specific terms (34):
DOC2A, DOC2B, DOC2G, EFR3A, NAPA, OTOF, PRRT2, RIMS1, RIMS2, RIMS3, RPH3A, RPH3AL, SNAP23, SNAP29, SNAP47, STX11, STX19, STX2, STXBP1, STXBP2, STXBP3, SV2A, SYT1, SYT11, SYT13,
SYT2, SYT4, SYT5, SYT7, SYT8, SYT9, UNC13A, UNC13B, UNC13C

Identifier: GO:0016079
Parent terms: is a regulated exocytosis; is a establishment of localization in cell; is a vesicle-mediated transport in synapse; is a signal release from synapse; part of neurotransmitter secretion; part of synaptic vesicle cycle
Child terms with annotated genes: synaptic vesicle priming (17); synaptic vesicle fusion to presynaptic active zone membrane (9); calcium ion-regulated exocytosis of neurotransmitter (6); calcium-dependent activation of synaptic vesicle fusion (14)
